# regulation of acetyl-CoA biosynthetic process from pyruvate (GO:0010510)

Organism: Rattus norvegicus
Source: miEAA, GO Annotations indirect mature

microRNAs (1):
rno-miR-375-3p
